Drugs and their targets in the Therapeutic Target Database (DSigDB)
Organism: Homo sapiens

TDBTU: drug s of TRPM8
PERILLALDEHYDE: inhibitor of TRPM8
5-Benzyloxytryptamine: inhibitor of TRPM8
5-Fluorotryptamine: inhibitor of TRPM8
CHEMBL263921: inhibitor of TRPV1
CHEMBL258917: inhibitor of TRPV1
CHEMBL259385: inhibitor of TRPV1
CHEMBL514691: inhibitor of TRPV1
BCTC: drug s of TRPV1; blocker of TRPV1
CHEMBL231392: inhibitor of TRPV1
CHEMBL215015: inhibitor of TRPV1
CHEMBL259017: inhibitor of TRPV1
1,3-Dibenzylurea: inhibitor of TRPV1
CHEMBL405990: inhibitor of TRPV1
CHEMBL397459: inhibitor of TRPV1
CHEMBL426634: inhibitor of TRPV1
CHEMBL406859: inhibitor of TRPV1
CHEMBL259601: inhibitor of TRPV1
CHEMBL321932: inhibitor of TRPV1
CHEMBL259101: inhibitor of TRPV1
CHEMBL236385: inhibitor of TRPV1
AMG-8563: drug s of TRPV1; blocker of TRPV1
azd1386: drug s of TRPV1; blocker of TRPV1
CHEMBL373333: inhibitor of TRPV1
CHEMBL258623: inhibitor of TRPV1
ABT-102: drug s of TRPV1; blocker of TRPV1
CHEMBL259396: inhibitor of TRPV1
isoquinoline antagonist, 5h: inhibitor of TRPV1
CHEMBL394636: inhibitor of TRPV1
CHEMBL408637: inhibitor of TRPV1
CHEMBL252013: inhibitor of TRPV1
CHEMBL406860: inhibitor of TRPV1
Isoquinoline Analogue, 35: inhibitor of TRPV1
Capsaicin: activator of TRPV1; drug s of TRPV1
CHEMBL260464: inhibitor of TRPV1
CHEMBL412885: inhibitor of TRPV1
AC1OYT5J: drug s of TRPV1; blocker of TRPV1
AMG-628: inhibitor of TRPV1
CHEMBL261848: inhibitor of TRPV1
CHEMBL407233: inhibitor of TRPV1
